Organism: Homo sapiens
Source: Gene Ontology annotations
Aspect: biological process
Evidence codes: IMP mutant phenotype

Genes annotated directly (1):
- TAP2 (transporter 2, ATP binding cassette subfamily B member): involved in, IMP PMID:1538751

GO term: antigen processing and presentation of endogenous peptide antigen via MHC class Ib via ER pathway, TAP-dependent
The process in which an antigen-presenting cell expresses a peptide antigen of endogenous origin on its cell surface in association with an MHC class Ib protein complex following intracellular transport via a TAP (transporter associated with antigen processing) pathway. The peptide is typically a fragment of a larger endogenous protein which has been degraded within the cell and is dependent on TAP transport from the cytosol to ER for association with the MHC class Ib molecule. Class Ib here refers to non-classical class I molecules, such as those of the HLA-E gene family.
Identifier: GO:0002489
Synonyms: endogenous peptide antigen processing and presentation via MHC class Ib via ER pathway, TAP-dependent; TAP-dependent antigen processing and presentation of endogenous peptide antigen via MHC class Ib via ER pathway; TAP-dependent endogenous peptide antigen processing and presentation via MHC class Ib via ER pathway
Parent terms: is a antigen processing and presentation of endogenous peptide antigen via MHC class Ib via ER pathway
